Gene set: response to bile acid
Species: Homo sapiens
Database: Harmonizome dataset GO Biological Process Annotations 2025
Description: Any process that results in a change in state or activity of a cell or an organism (in terms of movement, secretion, enzyme production, gene expression, etc.) as a result of a bile acid stimulus. (Gene Ontology, GO_1903412)
Link: http://amigo.geneontology.org/amigo/term/GO:1903412
Set type: biological process
Association: gene-biological process associations from curated gene annotations
Measurement: association by literature curation

Genes (7):
- ABCB4 (ATP binding cassette subfamily B member 4)
- ALAS1 (5'-aminolevulinate synthase 1)
- DGKQ (diacylglycerol kinase theta)
- FGFR4 (fibroblast growth factor receptor 4)
- GPBAR1 (G protein-coupled bile acid receptor 1)
- NR1H4 (nuclear receptor subfamily 1 group H member 4)
- VDR (vitamin D receptor)
